# Glycosaminoglycan metabolism

Organism: Rattus norvegicus
Source: Reactome, Enrichment Map gene sets
Note: members projected from human orthologs

Genes (122):
Vcan, Chst6, Uxs1, Arsb, Fmod, Chst12, Chpf2, Sdc3, Chst1, Ext1, Extl2, Slc26a11, St3gal4, Abcc5, St3gal2, Hexa, Hs3st5, Naglu, Hyal2, B3gnt7, Hs2st1, Pxylp1, Hs3st1, Gpc4, B4galt3,
Ids, Hyal5, Hyal4, Chp1, Xylt2, Lum, Has3, Csgalnact1, Chst3, Chpf, Glb1l, Slc35b3, B4galt2, Kera, Ndst2, B3gnt3, Slc26a2, St3gal3, B3galt6, St3gal6, Extl3, Gpc1, Cemip, Chst15, Gpc6,
Chst9, B4galt6, Chst11, Has2, Slc35b2, Ndst3, Fam20b, Idua, B4galt5, Chsy3, Hyal3, Hs6st2, Slc26a1, Chst14, Cd44, Papss1, Glb1, B4galt4, Xylt1, Gusb, Gns, Ndst1, Cspg4, Galns, Sdc4,
Hexb, Chst7, B4galt7, Hs3st3a1, Slc9a1, Dsel, Glb1l2, Hs3st6, Acan, Ndst4, B3gnt2, Dcn, Csgalnact2, Slc35d2, Hs3st4, Sdc2, Sdc1, Bcan, Hyal1, Hpse, B3gnt4, Has1, Gpc2, Agrn, Cspg5,
Ncan, Hs6st1, Chst2, Bgn, Glb1l3, Chst13, Prelp, Dse, Hs3st3b1, Ust, Chsy1, Ext2, Omd, Hs3st2, Hs6st3, Sgsh, Gpc5, Hpse2, Gpc3, Papss2, Cts7l2, St3gal1

Identifier: 10184761
